Gene list: Protein Localization to Plasma Membrane (GO:0072659)
Species: Homo sapiens
Database: Enrichr library GO Biological Process 2026
Set type: genes annotated to a Gene Ontology biological process
Resource: http://www.geneontology.org/

Genes (161):
KRT18, C2CD5, AMN, RAB7A, ZDHHC3, PRAM1, DUOXA2, HSP90B1, BSG, PHAF1, TNF, TESC, VAMP2, PIP5K1A, MAP7, ANK3, PRKCZ, PREPL, EHD1, VPS35, WDR59, EFR3B, TSPAN5, CACNB2, FLOT1,
SNAP23, SPTBN1, CD81, ARF6, RAMP2, ITGB1BP1, ZDHHC5, GOLPH3L, PDZK1, KCNIP3, DUOXA1, DENND4C, GGA2, NHERF1, ACTN2, TSPAN33, KCNB2, BBS2, WNK3, RAB10, PACSIN1, GOLPH3, GAS6, TNFRSF1A, KCNIP4,
RAMP3, PLEKHF1, RAB11FIP3, PKP3, PRPH2, PKP2, NHERF4, FCHO2, GCC2, ZFYVE27, JUP, ATP6AP1, EHD2, FLOT2, DPP6, LRP6, EPHA2, CAV3, GAK, CCDC88A, EHD4, ZDHHC4, ZDHHC23, P2RY1, PRKCI,
EMP2, DLG1, RAB26, GOLGA7, GPR158, WDR72, CACNB3, RILPL2, HYCC2, CRB3, TRARG1, PTCH1, ZDHHC22, EPB41L3, SYS1, KCNB1, RAB34, VAMP5, MACF1, SCN3B, RAMP1, SLMAP, SPTBN4, ANK1, RAB31,
S100A10, PRKAA1, SMURF1, BLZF1, PIGW, RILPL1, TMEM150A, HYCC1, ZDHHC2, TSPAN15, NSF, FGF13, PALS1, RAB11A, EHD3, INPP5K, TTC7A, GOLGA4, IKBKB, TMED2, ANK2, DPP10, ROCK2, RAP1A, FLNA,
SESN2, ATP1B1, NHERF2, STXBP1, FYB2, GGA3, OPTN, WDR24, RAB8A, PACS2, EFR3A, CDH1, KIF13A, MRAP2, ABCA12, GGA1, ROCK1, TMEM88, ATP1B3, MYO5A, PPIL2, ARFRP1, GPR179, ZDHHC7, FYB1,
TTC7B, BBS1, EZR, NKD2, MRAP, F11R, RAB13, RDX, TSPAN14, SCP2, PACS1
